Disease: spondyloepimetaphyseal dysplasia, Pakistani type
Species: Danio rerio
Database: Alliance of Genome Resources disease annotations
Description: A spondyloepimetaphyseal dysplasia that is characterized by short stature, short and bowed lower limbs, mild brachydactyly, kyphoscoliosis, abnormal gait, enlarged knee joints, precocious osteoarthropathy, and normal intelligence.
Identifier: DOID:0050812
Synonyms: BCYM4; brachyolmia type 4 with mild epiphyseal and metaphyseal changes; PAPSS2-RELATED CONDITION; SEMD, Pakistani type; spondylodysplasia and premature pubarche; SPONDYLOEPIMETAPHYSEAL DYSPLASIA, PAPSS2 TYPE
Parent terms: is a autosomal recessive disease; is a spondyloepimetaphyseal dysplasia; is a Growth Disorders; is a Precocious Puberty
Evidence codes: IEA electronic annotation

Associated genes (2):
- papss2a (3'-phosphoadenosine 5'-phosphosulfate synthase 2a): implicated via orthology, IEA based on PAPSS2 (Hsa), Papss2 (Mmu)
- papss2b (3'-phosphoadenosine 5'-phosphosulfate synthase 2b): implicated via orthology, IEA based on PAPSS2 (Hsa), Papss2 (Mmu)
